Organism: Danio rerio
Source: Alliance of Genome Resources disease annotations
Evidence codes: IEA electronic annotation

Associated genes (33):
- arid1aa (AT-rich interaction domain 1Aa): marker via orthology, IEA based on ARID1A (Hsa)
- arid1ab (AT-rich interaction domain 1Ab): marker via orthology, IEA based on ARID1A (Hsa)
- bap1 (BRCA1 associated deubiquitinase 1): marker via orthology, IEA based on BAP1 (Hsa)
- becn1 (beclin 1, autophagy related): marker via orthology, IEA based on BECN1 (Hsa)
- braf (B-Raf proto-oncogene, serine/threonine kinase): implicated via orthology, IEA based on BRAF (Hsa)
- dre-mir-152 (microRNA 152): marker via orthology, IEA based on MIR152 (Hsa)
- dre-mir-21-1 (microRNA 21-1): marker via orthology, IEA based on MIR21 (Hsa)
- dre-mir-21-2 (microRNA 21-2): marker via orthology, IEA based on MIR21 (Hsa)
- fas (Fas cell surface death receptor): marker via orthology, IEA based on FAS (Hsa)
- faslg (Fas ligand (TNF superfamily, member 6)): marker via orthology, IEA based on FASLG (Hsa)
- foxp3a (forkhead box P3a): implicated via orthology, IEA based on Foxp3 (Rno)
- foxp3b (forkhead box P3b): implicated via orthology, IEA based on Foxp3 (Rno)
- hsp90aa1.1 (heat shock protein 90 alpha family class A member 1, tandem duplicate 1): marker via orthology, IEA based on HSP90AA1 (Hsa)
- hsp90aa1.2 (heat shock protein 90 alpha family class A member 1, tandem duplicate 2): marker via orthology, IEA based on HSP90AA1 (Hsa)
- hsp90ab1 (heat shock protein 90 alpha family class B member 1): marker via orthology, IEA based on HSP90AB1 (Hsa)
- idh1 (isocitrate dehydrogenase (NADP(+)) 1): implicated via orthology, IEA based on IDH1 (Hsa)
- idh2 (isocitrate dehydrogenase (NADP(+)) 2): implicated via orthology, IEA based on IDH2 (Hsa)
- kras (KRas proto-oncogene, GTPase): implicated via orthology, IEA based on KRAS (Hsa)
- lcn15 (lipocalin 15): implicated via orthology, IEA based on Lcn2 (Rno)
- lrp1ba (low density lipoprotein receptor-related protein 1Ba): implicated via orthology, IEA based on LRP1B (Hsa)
- lrp1bb (low density lipoprotein receptor-related protein 1Bb): implicated via orthology, IEA based on LRP1B (Hsa)
- mir200b (microRNA 200b): marker via orthology, IEA based on MIR200B (Hsa)
- pbrm1 (polybromo 1): marker via orthology, IEA based on PBRM1 (Hsa)
- pbrm1l (polybromo 1, like): marker via orthology, IEA based on PBRM1 (Hsa)
- ptena (phosphatase and tensin homolog A): marker via orthology, IEA based on PTEN (Hsa)
- ptenb (phosphatase and tensin homolog B): marker via orthology, IEA based on PTEN (Hsa)
- ptgdsa (prostaglandin D2 synthase a): implicated via orthology, IEA based on Lcn2 (Rno)
- ptgdsb.2 (prostaglandin D2 synthase b, tandem duplicate 2): implicated via orthology, IEA based on Lcn2 (Rno)
- runx1 (RUNX family transcription factor 1): marker via orthology, IEA based on RUNX1 (Hsa)
- smad4a (SMAD family member 4a): marker via orthology, IEA based on SMAD4 (Hsa)
- smad4b (SMAD family member 4b): marker via orthology, IEA based on SMAD4 (Hsa)
- tep1 (telomerase-associated protein 1): marker via orthology, IEA based on TEP1 (Hsa)
- zgc:153704 (zgc:153704): implicated via orthology, IEA based on Lcn2 (Rno)

Further genes annotated to more specific terms (4):
gata6, kmt2ca, kmt2cb, prex2

Disease: intrahepatic cholangiocarcinoma
A cholangiocarcinoma that arises from the intrahepatic bile duct epithelium in any site of the intrahepatic biliary tree.
Identifier: DOID:4928
Synonyms: intrahepatic bile duct carcinoma; peripheral cholangiocarcinoma
Parent terms: is a cholangiocarcinoma
Child terms with annotated genes: Klatskin's tumor (7)
